Set: PRKAR2B
Species: Homo sapiens
Database: Enrichr library BioPlex 2017
Set type: proteins that physically interact with the named protein or belong to its complex
Resource: http://bioplex.hms.harvard.edu/

Genes (35):
AKAP1, AKAP11, AKAP13, AKAP14, AKAP5, AKAP7, AKAP9, ALX3, AMY1C, CDK5RAP2, CRYBG3, CSNK1D, CSNK1E, GJB7, HAX1, IQCN, LOC100134230, MAP2, MAPRE1, NAA25, NUFIP1, PALM2AKAP2, PDE4DIP, PRKACA, PRKACB,
PRKACG, PRKAR1A, PRKAR1B, PRKAR2A, PRKX, ROPN1, SPA17, SSX2, ZG16B, ZNF707
